# dna catabolic process, exonucleolytic

Organism: Homo sapiens
Source: Harmonizome dataset GO Biological Process Annotations 2015
Set type: biological process

The chemical reactions and pathways resulting in the breakdown of DNA, involving the hydrolysis of terminal 3',5'-phosphodiester bonds in one or two strands of deoxyribonucleotides. (Gene Ontology, GO_0000738)

Genes (25):
- APEX1 (apurinic/apyrimidinic endodeoxyribonuclease 1)
- APEX2 (apurinic/apyrimidinic endodeoxyribonuclease 2)
- APTX (aprataxin)
- BLM (BLM RecQ like helicase)
- DCLRE1A (DNA cross-link repair 1A)
- DNA2 (DNA replication helicase/nuclease 2)
- EXO1 (exonuclease 1)
- EXO5 (exonuclease 5)
- FEN1 (flap structure-specific endonuclease 1)
- ISG20 (interferon stimulated exonuclease gene 20)
- MEIOB (meiosis specific with OB-fold)
- MGME1 (mitochondrial genome maintenance exonuclease 1)
- POLD1 (DNA polymerase delta 1, catalytic subunit)
- RAD1 (RAD1 checkpoint DNA exonuclease)
- RAD52 (RAD52 DNA repair protein)
- RAD9A (RAD9 checkpoint clamp component A)
- RBBP8 (RB binding protein 8, endonuclease)
- SETMAR (SET and mariner transposase domain methyltransferase)
- SLX4 (SLX4 structure-specific endonuclease subunit)
- SMARCAD1 (SNF2 related chromatin remodeling ATPase with DExD box 1)
- TREX1 (three prime repair exonuclease 1)
- TREX2 (three prime repair exonuclease 2)
- UBE2N (ubiquitin conjugating enzyme E2 N)
- UBE2V2 (ubiquitin conjugating enzyme E2 V2)
- XRN2 (5'-3' exoribonuclease 2)

Link: http://amigo.geneontology.org/amigo/term/GO:0000738
